Structure: pulmonary vein
Species: Mus musculus
Database: Alliance of Genome Resources curated wild-type expression
Identifier: EMAPA:18645
Parent terms: is a lung vascular element; is a vein; is a great vessel of heart
Aspect: anatomical structure

Genes expressed here (18):
- Atp1a1 (ATPase, Na+/K+ transporting, alpha 1 polypeptide): (TS28, RNA in situ) PMID:7573462; (TS27, RNA in situ) PMID:7573462; 1 more
- Atp1b1 (ATPase, Na+/K+ transporting, beta 1 polypeptide): (TS26, RNA in situ) PMID:7573462; (TS28, RNA in situ) PMID:7573462; 1 more
- Cryab (crystallin, alpha B): (TS23, RNA in situ) PMID:8989522
- Cxcl12 (C-X-C motif chemokine ligand 12): (TS27, immunohistochemistry) PMID:19462459
- Ecscr (endothelial cell surface expressed chemotaxis and apoptosis regulator): (TS28, immunohistochemistry) PMID:19416853
- Ephb4 (Eph receptor B4): (TS26, immunohistochemistry) PMID:24418654
- Flna (filamin, alpha): (TS25, immunohistochemistry) PMID:20549728
- Gpx3 (glutathione peroxidase 3): (TS24, RNA in situ) PMID:9508085
- Kcnh2 (potassium voltage-gated channel, subfamily H (eag-related), member 2): (TS24, immunohistochemistry) PMID:11557234
- Pecam1 (platelet/endothelial cell adhesion molecule 1): (TS26, immunohistochemistry) PMID:24418654
- Pitx2 (paired-like homeodomain transcription factor 2): (TS27, knock-in reporter) PMID:20457925
- Popdc2 (popeye domain containing 2): (TS25, knock-in reporter) PMID:18189275; (TS28, knock-in reporter) PMID:18189275; 1 more
- Sh3bgr (SH3-binding domain glutamic acid-rich protein): (TS23, RNA in situ) PMID:10640719
- Sox17 (SRY (sex determining region Y)-box 17): (TS26, immunohistochemistry) PMID:24418654
- Tagln (transgelin): (TS28, knock-in reporter) PMID:20428474
- Ttn (titin): (TS28, knock-in reporter) PMID:32900999
- Vegfb (vascular endothelial growth factor B): (TS23, immunohistochemistry) PMID:10340753; (TS25, immunohistochemistry) PMID:10340753; 1 more
- Vsnl1 (visinin-like 1): (TS25, immunohistochemistry) PMID:22138150; (TS24, immunohistochemistry) PMID:22138150; 2 more
